Protease inhibitor complex
Homo sapiens, Enrichr library Jensen COMPARTMENTS

Set type: proteins located in a subcellular compartment
Resource: http://compartments.jensenlab.org/

Genes (301):
A2M, A2ML1, ABCB1, ACE, ACER1, ACER2, ACER3, ACR, ACTG1, ADAM10, ADAM17, ADIG, ADIPOQ, AGER, AGPAT2, AGRN, AKT1, ALB, AMBP, ANXA5, APLP1, APLP2, APOA1, APOB, APOE,
APP, ATF6, ATG4A, ATG5, ATP1B4, B2M, B3GNT2, BCL2L1, BGN, C1orf56, C1R, C1S, C6, CARTPT, CASP1, CASP3, CASP8, CASP9, CAST, CBLN3, CCK, CD4, CD40LG, CD44, CD8A,
CDCP1, CDK5RAP1, CELA3B, CHGA, CHUK, CMA1, COG2, COL25A1, CORIN, COX5A, CPA1, CPB2, CRP, CST3, CST7, CSTA, CSTB, CTRC, CTRL, CTSB, CTSD, CTSE, CTSG, CTSL, CTSS,
CUZD1, CXCL8, CYP3A4, DNPH1, DPP7, DSC1, ECI1, EIF5, ELANE, ENDOU, EPPIN, EPPIN-WFDC6, F10, F2, F3, F7, F9, FADD, FAP, FAS, FASLG, FCGR3A, FCGR3B, FLG2, FNDC1,
FURIN, GPNMB, GZMA, GZMB, GZMM, HABP2, HCCS, HGFAC, HINT2, HP, HPN, HPX, HRAS, HRNR, HS6ST2, HS6ST3, HSA-MIR-127-3P, HSPA5, HSPG2, IDE, IFNB1, IFNL3, IFT43, IGDCC3, IL1B,
IL6, INS, IRAG2, ITIH1, ITIH2, ITIH3, ITIH4, ITIH5, ITPA, JUN, KLK1, KLK11, KLK13, KLK14, KLK2, KLK3, KLK4, KLK5, KLK6, KLK7, KLK8, KLKB1, KNG1, KPNA5, KRAS,
KRT10, LAMP2, LAP3, LEP, LOX, LRP1, LY6H, MIR7-3HG, MMP14, MMP2, MMP9, MT1F, MT1H, MTTP, MUC5AC, NDRG1, NDRG3, NECTIN3, NFKBIA, NFKBIB, NGF, NID1, NRXN3, PABPC4, PAG1,
PARP1, PCLAF, PCSK5, PDIA3, PENK, PI3, PIANP, PIM2, PLAT, PLAU, PLAUR, PLG, PLIN1, PPARG, PPIA, PPP1R26, PREP, PROZ, PRPF3, PRSS1, PRSS58, PRSS8, PRTN3, PSMB8, PSTPIP2,
PTK7, PZP, RAB5A, RAC3, RBM4B, RECK, REL, REN, RESP18, S100A10, SDC1, SELL, SERP2, SERPINA1, SERPINA10, SERPINA12, SERPINA3, SERPINA5, SERPINA6, SERPINB1, SERPINB10, SERPINB12, SERPINB13, SERPINB2, SERPINB3,
SERPINB5, SERPINB6, SERPINB7, SERPINB8, SERPINB9, SERPINC1, SERPIND1, SERPINE1, SERPINE2, SERPINF1, SERPINF2, SERPING1, SERPINH1, SERPINI1, SERPINI2, SGPP1, SH3BGRL3, SLC2A1, SLC2A11, SLC2A12, SLC2A4, SLC7A2, SLCO2B1, SLPI, SPINK1,
SPINK13, SPINK5, SPINK7, SPINT1, SPINT2, SREBF1, SRY, ST14, TAAR6, TEDDM1, TF, TFDP2, TFPI, TFPI2, TGFB1, TGOLN2, THBD, TIMP1, TIMP2, TMBIM4, TMEM45A, TMEM79, TMPRSS11B, TMPRSS11E, TMPRSS15,
TMPRSS2, TMPRSS7, TMPRSS9, TMSB4X, TNC, TNF, TNFAIP6, TP53, TPP2, TRIM37, TSPAN12, TTR, TYRP1, UBE3C, VTN, VWF, WFIKKN1, WFIKKN2, WIZ, WNT10A, XK, ZFYVE9, ZG16, ZIC4, ZMPSTE24,
ZNF175
